Organism: Homo sapiens
Source: Harmonizome dataset HMDB Metabolites of Enzymes
Set type: metabolite
Association: protein-metabolite associations by manual literature curation
Measurement: association by literature curation

Genes (34):
APOA1 APOA4 APOA5 APOB APOC3 APOE CD36 CEL CES1 CETP CPT1A CPT1B CPT2 DGAT1 DGAT2 LIPA LIPC LIPE LIPF LIPG LPL MGLL MOGAT1 MOGAT2 MOGAT3
MTTP P4HB PLB1 PNLIP PNLIPRP1 PNLIPRP2 PNPLA3 PNPLA4 SLC27A1

Gene list: TG(14:1(9Z)/22:2(13Z,16Z)/20:2n6)
Link: http://www.hmdb.ca/metabolites/HMDB48194
